Organism: Xenopus tropicalis
Source: Alliance of Genome Resources disease annotations
Evidence codes: IEA electronic annotation

Associated genes (1):
- krt17 (keratin 17): marker via orthology, IEA based on Krt14 (Rno)

Disease: esophagus small cell carcinoma
Identifier: DOID:7134
Synonyms: oat cell carcinoma of esophagus; Oat cell carcinoma of oesophagus; oesophagus small cell carcinoma
Parent terms: is a small cell carcinoma; is a esophageal carcinoma
